GO term: synaptic vesicle transport
Species: Mus musculus
Database: Gene Ontology annotations
Description: The directed movement of synaptic vesicles.
Identifier: GO:0048489
Parent terms: is a transport; is a cellular process; is a establishment of vesicle localization; is a synaptic vesicle localization
Child terms with annotated genes: synaptic vesicle budding (12); synaptic vesicle cytoskeletal transport (19)
Aspect: biological process
Evidence codes: IBA biological aspect of ancestor; IDA direct assay; IEA electronic annotation; IMP mutant phenotype; ISO sequence orthology; ISS sequence or structural similarity; NAS non-traceable author statement; TAS traceable author statement

Genes annotated directly (16):
- Rab3gap1 (RAB3 GTPase activating protein subunit 1): involved in, NAS PMID:16782817
- Lin7a (lin-7 homolog A, crumbs cell polarity complex component): acts upstream of or within, IMP (occurs in CNS neuron (sensu Vertebrata); occurs in hippocampus) PMID:14622577 | involved in, IBA
- Snapin (SNAP-associated protein): involved in, ISS; IBA; IEA; ISO
- Nlgn1 (neuroligin 1): involved in, ISO
- Tmem230 (transmembrane protein 230): involved in, ISS; IBA; IEA; ISO
- Spg11 (SPG11, spatacsin vesicle trafficking associated): involved in, ISS; IBA; IEA; ISO
- Fgfr2 (fibroblast growth factor receptor 2): acts upstream of or within, IMP (occurs in motor neuron; occurs in diaphragm) PMID:17418794
- Psen1 (presenilin 1): acts upstream of or within, IMP PMID:12805290
- Ctnnb1 (catenin beta 1): acts upstream of or within, IMP PMID:14622577
- Rab3a (RAB3A, member RAS oncogene family): involved in, IDA PMID:11598194; TAS PMID:16141272
- Dpysl2 (dihydropyrimidinase-like 2): involved in, ISO
- Synj1 (synaptojanin 1): acts upstream of or within, IMP PMID:10535736
- Mylk2 (myosin, light polypeptide kinase 2, skeletal muscle): involved in, ISO
- Tor1a (torsin family 1, member A (torsin A)): involved in, ISS; IEA; ISO
- Snca (synuclein, alpha): acts upstream of or within, IMP (occurs in CNS neuron (sensu Vertebrata); occurs in hippocampus) PMID:12388586 | involved in, IBA
- Syt4 (synaptotagmin IV): involved in, TAS PMID:8058779

Genes annotated directly: involved in, IBA (9):
Cdk5, Htt, Kif5a, Kif5b, Kif5c, Kifc2, Lin7b, Lin7c, Pdzd11

Further genes annotated to more specific terms (25):
Ap1g1 Ap1s2 Ap3b1 Ap3b2 Ap3d1 Ap3m1 Ap3m2 Ap3s1 Ap3s2 Arf1 Bloc1s1 Bloc1s2 Bloc1s3 Bloc1s4 Bloc1s5 Bloc1s6 Btbd8 Dnm1 Dnm2 Dnm3 Dtnbp1 Kif1a Kif1b Madd Trim46
